# Gamma-carboxylated Protein Precursors Transport From The Endoplasmic Reticulum To Golgi Apparatus

Organism: Homo sapiens
Source: Enrichr library Reactome Pathways 2024
Set type: genes taking part in a curated pathway
Resource: https://reactome.org/download-data

Genes (9):
- F7 (coagulation factor VII)
- PROZ (protein Z, vitamin K dependent plasma glycoprotein)
- BGLAP (bone gamma-carboxyglutamate protein)
- F2 (coagulation factor II, thrombin)
- PROS1 (protein S)
- F9 (coagulation factor IX)
- GAS6 (growth arrest specific 6)
- PROC (protein C, inactivator of coagulation factors Va and VIIIa)
- F10 (coagulation factor X)
